Disease: autosomal recessive intellectual developmental disorder 64
Species: Mus musculus
Database: Alliance of Genome Resources disease annotations
Description: An autosomal recessive intellectual developmental disorder that has material basis in homozygous mutation in the LINGO1 gene on chromosome 15q24.
Identifier: DOID:0081225
Synonyms: INTELLECTUAL DISABILITY, AUTOSOMAL RECESSIVE 64; LINGO1-RELATED CONDITION; Mental Retardation, Autosomal Recessive 64; MRT64
Parent terms: is a autosomal recessive intellectual developmental disorder
Evidence codes: IEA electronic annotation

Associated genes (1):
- Lingo1 (leucine rich repeat and Ig domain containing 1): implicated via orthology, IEA based on LINGO1 (Hsa)
